kinetochore
Danio rerio, Gene Ontology annotations

A multisubunit complex that is located at the centromeric region of DNA and provides an attachment point for the spindle microtubules.

Identifier: GO:0000776
Synonyms: condensed chromosome kinetochore; condensed nuclear chromosome kinetochore
Parent terms: is a intracellular membraneless organelle; is a supramolecular complex; part of condensed chromosome, centromeric region
Child terms with annotated genes: inner kinetochore (1); outer kinetochore (9); RZZ complex (2)
Aspect: cellular component
Evidence codes: IBA biological aspect of ancestor; IEA electronic annotation; ISS sequence or structural similarity

Genes annotated directly (8):
- ndc80 (NDC80 kinetochore complex component): located in, ISS; IEA
- aurkb (aurora kinase B): is active in, ISS; IBA
- seh1l (SEH1-like (S. cerevisiae)): colocalizes with, ISS
- si:ch211-161h7.4 (si:ch211-161h7.4): is active in, IBA | located in, IEA
- ska3 (spindle and kinetochore associated complex subunit 3): is active in, IBA | located in, ISS
- gpatch11 (G-patch domain containing 11): is active in, IBA | located in, ISS
- clasp2 (cytoplasmic linker associated protein 2): colocalizes with, ISS | is active in, IBA
- bub1 (BUB1 mitotic checkpoint serine/threonine kinase): is active in, IBA | located in, IEA

Genes annotated directly: is active in, IBA (14):
- znf207b (zinc finger protein 207, b)
- ttk (ttk protein kinase)
- ndel1a (nudE neurodevelopment protein 1-like 1a)
- ndel1b (nudE neurodevelopment protein 1-like 1b)
- pafah1b1a (platelet-activating factor acetylhydrolase 1b, regulatory subunit 1a)
- dync1li2 (dynein, cytoplasmic 1, light intermediate chain 2)
- dync1li1 (dynein, cytoplasmic 1, light intermediate chain 1)
- plk2a (polo-like kinase 2a (Drosophila))
- sgo2 (shugoshin 2)
- spout1 (SPOUT domain containing methyltransferase 1)
- bub1ba (BUB1 mitotic checkpoint serine/threonine kinase Ba)
- pafah1b1b (platelet-activating factor acetylhydrolase 1b, regulatory subunit 1b)
- dctn1b (dynactin subunit 1b)
- znf207a (zinc finger protein 207, a)

Genes annotated directly: located in, IEA (7):
bub3, nuf2, cenpo, cenpi, cenpe, si:dkey-225f5.4, cenpt

Genes annotated directly: located in, ISS (5):
- firrm (fignl1 interacting regulator of recombination and mitosis)
- phf2 (PHD finger protein 2)
- apc (APC regulator of WNT signaling pathway)
- lrwd1 (leucine-rich repeats and WD repeat domain containing 1)
- meaf6 (MYST/Esa1-associated factor 6)

Further genes annotated to more specific terms (8):
dsn1 kntc1 pmf1 ska1 ska2 spc24 spdl1 zwilch
